transcription open complex formation at RNA polymerase II promoter
Aspergillus nidulans FGSC A4, Gene Ontology annotations

Any process involved in the melting of the DNA hybrid of the core promoter region within the transcriptional closed complex of an RNA polymerase II preinitiation complex (PIC) to produce an open complex where the DNA duplex around the transcription initiation site is unwound to form the transcription bubble.

Identifier: GO:0001113
Synonyms: RNA polymerase II promoter melting; transcriptional open complex formation at RNA polymerase II promoter
Parent terms: is a DNA-templated transcription open complex formation; part of transcription initiation at RNA polymerase II promoter
Aspect: biological process
Evidence codes: IEA electronic annotation

Genes annotated directly (1):
- ANIA_04928 (transcription factor TFIIB): involved in, IEA
